Organism: Homo sapiens
Source: miEAA, miRPathDB GO Biological process mature

microRNAs (1):
hsa-miR-16-5p

microRNA set: UDP-glucuronate metabolic process
